FTO (Homo sapiens): relations recorded in curated interaction databases

FTO interacts with AIMP2 (BioGRID) [PMID 35546148]; AIRIM (IntAct/BioGRID) [PMID 32296183]; ALX3 (IntAct/BioGRID) [PMID 28514442, 33961781]; AMD1 (BioGRID) [PMID 33783988]; ANKRD11 (IntAct/BioGRID) [PMID 32296183]; BCCIP (BioGRID) [PMID 22863883]; C19orf25 (BioGRID) [PMID 33961781]; CARTPT (BioGRID) [PMID 33961781]; CCDC57 (IntAct/BioGRID) [PMID 32296183]; CCNF (BioGRID) [PMID 36114006]; CDKN2AIP (BioGRID) [PMID 33961781]; CKB (BioGRID) [PMID 22863883]; CLP1 (IntAct/BioGRID) [PMID 32296183]; CLUAP1 (BioGRID) [PMID 29615496]; CNDP2 (BioGRID) [PMID 22863883]; CRCP (BioGRID) [PMID 33961781]; CTSA (BioGRID) [PMID 22863883]; DDA1 (BioGRID) [PMID 37689310]; DIRAS2 (IntAct/BioGRID) [PMID 28514442, 33961781]; DIS3L2 (BioGRID) [PMID 35831314]; DTX2 (IntAct/BioGRID) [PMID 32296183]; EEF2 (BioGRID) [PMID 22863883]; EFEMP2 (IntAct/BioGRID) [PMID 32296183]; ENTPD7 (BioGRID) [PMID 33961781]; FGB (IntAct/BioGRID) [PMID 28514442, 33961781].
FTO interacts with FLACC1 (BioGRID) [PMID 33961781]; FSD1 (IntAct/BioGRID) [PMID 28514442, 33961781]; GABARAPL2 (IntAct) [PMID 20562859]; GNG13 (IntAct/BioGRID) [PMID 32296183]; GNG2 (BioGRID) [PMID 33961781]; GNG8 (BioGRID) [PMID 33961781]; GPANK1 (IntAct/BioGRID) [PMID 32296183]; GPX7 (IntAct/BioGRID) [PMID 28514442, 33961781]; H2BC10 (BioGRID) [PMID 34079125]; H2BC4 (BioGRID) [PMID 34079125]; H2BC6 (BioGRID) [PMID 34079125]; H2BC7 (BioGRID) [PMID 34079125]; H2BC8 (BioGRID) [PMID 34079125]; HOXC5 (BioGRID) [PMID 33961781]; IL16 (IntAct/BioGRID) [PMID 32296183]; IQGAP1 (BioGRID) [PMID 33783988]; KLHL38 (IntAct/BioGRID) [PMID 32296183]; LDHA (BioGRID) [PMID 22863883]; LDHB (BioGRID) [PMID 22863883]; MAD2L2 (IntAct/BioGRID) [PMID 32296183]; MAGEF1 (BioGRID) [PMID 33961781]; MORN3 (IntAct/BioGRID) [PMID 32296183]; MPZL1 (IntAct/BioGRID) [PMID 28514442]; MTPN (BioGRID) [PMID 33961781]; MVD (BioGRID) [PMID 22863883].
FTO interacts with NAT1 (BioGRID) [PMID 33961781]; NDRG1 (BioGRID) [PMID 22863883]; NFYA (IntAct/BioGRID) [PMID 28514442, 33961781]; NHERF1 (BioGRID) [PMID 22863883]; NPEPPS (BioGRID) [PMID 22863883]; NXF1 (IntAct/BioGRID) [PMID 32296183]; OGT (BioGRID) [PMID 32994395]; OR5F1 (IntAct/BioGRID) [PMID 28514442, 33961781]; OSGEP (BioGRID) [PMID 33961781]; PEPD (BioGRID) [PMID 22863883]; PGAP2 (BioGRID) [PMID 33961781]; PRDM6 (IntAct/BioGRID) [PMID 32296183]; PRNP (IntAct/BioGRID) [PMID 29791485, 36543142]; RECQL4 (BioGRID) [PMID 29229926]; RIGI (BioGRID) [PMID 32513696]; RIPK4 (BioGRID) [PMID 33961781]; RNF144A (BioGRID) [PMID 33961781]; SBF2 (IntAct/BioGRID) [PMID 27880917]; SDC1 (IntAct/BioGRID) [PMID 28514442, 33961781]; SHC3 (IntAct/BioGRID) [PMID 32296183]; SLC2A5 (BioGRID) [PMID 33961781]; SLX4 (IntAct) [PMID 19596235]; SPANXN4 (BioGRID) [PMID 33961781]; SPANXN5 (BioGRID) [PMID 33961781]; SPRED2 (BioGRID) [PMID 33961781].
FTO interacts with TKFC (BioGRID) [PMID 22863883]; TNPO2 (IntAct/BioGRID) [PMID 32296183]; TRIM67 (BioGRID) [PMID 36215168]; TTC19 (IntAct/BioGRID) [PMID 32296183]; TULP3 (BioGRID) [PMID 33187986]; TYW3 (IntAct/BioGRID) [PMID 28514442, 33961781]; USP20 (BioGRID) [PMID 32296183]; ZC3H15 (BioGRID) [PMID 35831314]; ZMAT3 (IntAct/BioGRID) [PMID 26186194, 28514442, 33961781]; ZMYM3 (BioGRID) [PMID 35831314]; ZNF232 (IntAct/BioGRID) [PMID 28514442, 33961781]; ZNF77 (IntAct/BioGRID) [PMID 32296183].